microRNA set: UGCUGAC
Species: Homo sapiens
Database: miEAA, miRBase Seed family mature

microRNAs (2):
hsa-miR-628-5p, hsa-miR-9718
